# protein localization to cell division site

Organism: Candida dubliniensis CD36
Source: Gene Ontology annotations
Aspect: biological process
Evidence codes: IEA electronic annotation

A cellular protein localization process in which a protein is transported to, or maintained at, the site of cell division.

Genes annotated directly (1):
- CD36_03260 (putative serine/threonine protein kinase): acts upstream of or within, IEA

Further genes annotated to more specific terms (1):
- BNI1 (formin)

Identifier: GO:0072741
Synonyms: protein localisation to cell division site
Parent terms: is a intracellular protein localization
Child terms with annotated genes: protein localization to actomyosin contractile ring (1)
